Organism: Gallus gallus
Source: Gene Ontology annotations
Aspect: molecular function
Evidence codes: IBA biological aspect of ancestor; IEA electronic annotation

Genes annotated directly: enables, IEA (7):
ANKRD27, LRRK2, SNAP25, SNAP29, STXBP1, STXBP3, UVRAG

Genes annotated directly: enables, IBA (31):
STX16, SYT6, STX19, LOC769223, SNAP91, SYT13, VTI1A, TSNARE1, A0A8V1AB59, STX3, SYT10, EXOC3L1, EXOC3L, SYT15, SEC24B, CPLX2, VAMP7, GOSR2, STX11, CPLX1, PICALML, TNFAIP2, SEC24A, SYT4, STX10,
SYT17, EXOC3, SYT1, EXOC3L4, SYT8, VPS50

Genes annotated directly: enables, IBA; IEA (12):
- CPLX3 (complexin 3)
- CPLX4 (complexin 4)
- NBAS (neuroblastoma amplified sequence)
- PICALM (phosphatidylinositol binding clathrin assembly protein)
- SEC24C (SEC24 homolog C, COPII coat complex component)
- SEC24D (SEC24 homolog D, COPII coat complex component)
- STX17 (syntaxin 17)
- STX1A (syntaxin 1A)
- SYT11 (synaptotagmin 11)
- SYT7 (synaptotagmin VII)
- SYT9 (synaptotagmin IX)
- VTI1B (vesicle transport through interaction with t-SNAREs 1B)

Further genes annotated to more specific terms (10):
- A0A8V0Y343
- LOC415414 (unc-13-like)
- SCFD1 (sec1 family domain containing 1)
- STXBP4 (syntaxin binding protein 4)
- STXBP5L (syntaxin binding protein 5 like)
- UNC13A (unc-13 homolog A)
- VAMP1 (vesicle-associated membrane protein 1 (synaptobrevin 1))
- VAMP2 (vesicle-associated membrane protein 2 (synaptobrevin 2))
- VAMP3 (vesicle-associated membrane protein 3)
- VPS54 (VPS54 subunit of GARP complex)

GO term: SNARE binding
Binding to a SNARE (soluble N-ethylmaleimide-sensitive factor attached protein receptor) protein.
Identifier: GO:0000149
Synonyms: SNAP receptor binding
Parent terms: is a protein binding
Child terms with annotated genes: syntaxin binding (13)
